Relations of Homo sapiens H2AC7 in MSigDB transcription factor motif sets, through Pathway Commons

H2AC7 has its expression controlled by AHR; REPIN1; TCF12; TFAP4; ZEB1.